Organism: Drosophila melanogaster
Source: FlyBase phenotype annotations (phenotypic class, or the anatomical structure affected)

Genes whose perturbation gives this phenotype (1):
- mir-1 (mir-1 stem loop): mir-1<Δ31kb> PMID:16357195

Phenotype: visceral muscle of larval heart
